NONHSAG035666
Homo sapiens, miEAA, NPInter precursor

microRNAs (2):
hsa-mir-196a-2, hsa-mir-32
